Organism: Drosophila melanogaster
Source: FlyBase gene groups

Members (3):
- twr (twisted bristles roughened eye)
- CG9240 (uncharacterized protein)
- CG11110 (uncharacterized protein)

Gene group: S26 serine endopeptidases (S26P)
Identifier: FBgg0001435
Parent terms: subgroup of Serine peptidases (SPEPT)
